BIOCARTA_LONGEVITY_PATHWAY
Homo sapiens, MSigDB C2, Enrichment Map gene sets

Genes (10):
- FOXO3 (forkhead box O3)
- GH1 (growth hormone 1)
- GHR (growth hormone receptor)
- HRAS (HRas proto-oncogene, GTPase)
- IGF1 (insulin like growth factor 1)
- IGF1R (insulin like growth factor 1 receptor)
- PIK3CA (phosphatidylinositol-4,5-bisphosphate 3-kinase catalytic subunit alpha)
- PIK3R1 (phosphoinositide-3-kinase regulatory subunit 1)
- SHC1 (SHC adaptor protein 1)
- SOD1 (superoxide dismutase 1)
